GO term: nucleotide-excision repair, DNA gap filling
Species: Schizosaccharomyces pombe
Database: Gene Ontology annotations
Description: Repair of the gap in the DNA helix by DNA polymerase and DNA ligase after the portion of the strand containing the lesion has been removed by pyrimidine-dimer repair enzymes.
Identifier: GO:0006297
Parent terms: is a DNA metabolic process; part of nucleotide-excision repair
Aspect: biological process
Evidence codes: IBA biological aspect of ancestor

Genes annotated directly: involved in, IBA (4):
cdc6 lig4 cdc27 cdc20
